# iron-related

Organism: Escherichia coli K-12
Source: iModulonDB, PRECISE 278
Method: independent component analysis of RNA-seq profiles; genes with weights of opposite sign move in opposite directions

Genes (20):
- yjjZ (DUF1435 domain-containing protein YjjZ): weight -0.209
- sodB (superoxide dismutase (Fe)): weight +0.154
- b4640_1: weight +0.134
- dppF (dipeptide ABC transporter ATP binding subunit DppF): weight +0.118
- dppB (dipeptide ABC transporter membrane subunit DppB): weight +0.116
- dppC (dipeptide ABC transporter membrane subunit DppC): weight +0.112
- dppD (dipeptide ABC transporter ATP binding subunit DppD): weight +0.111
- mntH (Mn(2(+)):H(+) symporter): weight -0.106
- iscX (accessory): weight +0.106
- iscS (cysteine desulfurase IscS): weight +0.105
- fdx (reduced ferredoxin): weight +0.095
- iscU (scaffold protein for): weight +0.090
- pepB (aminopeptidase B): weight +0.086
- hscA: weight +0.085
- sseB (protein SseB): weight +0.083
- iscA (iron-sulfur cluster insertion protein IscA): weight +0.083
- hscB: weight +0.082
- ykgO (50S ribosomal subunit protein L36B): weight +0.079
- fumA (fumarase A): weight +0.071
- nuoH (NADH:quinone oxidoreductase subunit H): weight +0.071

Function: Related to iron metabolism
Category: Biological Enrichment
